# BAZ2A (bromodomain adjacent to zinc finger domain 2A)

Organism: Homo sapiens
Source: ChEA3 tissue library, heart
Content: genes co-expressed with the factor in samples of this tissue

Co-expressed genes (299):
SETD5, SRRM2, KCNC3, ZMYM3, GGA2, AP2B1, SNRNP200, BCL9, COL2A1, RBFOX2, CELF1, CHD4, CDK16, IRS1, POM121, NLGN3, POGK, EP400, XPO7, ZNF592, KDM6B, SRRM1, LSM14A, HNRNPUL1, ATP1B2,
VANGL2, PLAGL2, IKZF4, RBM33, COLGALT2, NTF4, MSI1, TDRP, NAV2, RNF44, CBFA2T2, RPRD2, SDK2, GDF11, TTLL4, PRPF8, SAP130, SEPTIN8, SLC6A16, LUC7L, ACVR1B, GNAS, TCERG1, ZFP36L1, RBM6,
ZC3H13, HIC2, CGB7, PHF12, WBP11, SEC61A2, CPSF7, ATP1A1, YWHAE, ZKSCAN8, COPS7B, POM121C, BRPF3, USP42, ALDH7A1, FAM193A, YTHDF1, MATCAP1, LARP1, CTTNBP2, SDK1, USP36, ARHGAP42, TMEM121B, IGSF3,
KMT2D, STX16-NPEPL1, UPF3A, VWDE, DOT1L, RNF4, PHF21A, DCAF7, KDM6A, OVGP1, HS6ST2, SMARCA4, AHCYL2, DCST2, NCOA6, NFRKB, NOS1AP, MED12, CTNND1, ZNF318, ARID1A, PLEKHH1, HAPLN4, GREB1, AAAS,
NINL, NPFFR2, BTAF1, MEX3A, PNN, PAQR6, STK35, ASXL1, SIRAL2, ZNF516, CRKL, FGFR2, NCBP3, FOXJ2, GABBR1, CHAMP1, RNF34, POLG2, SIN3A, TRIM24, GFY, PRR36, SGPP2, PNISR, MAT2A,
ZC4H2, RHOBTB3, ANKRD11, UNC79, SCMH1, SOHLH2, TP53BP2, IGF2BP2, AHCYL1, ALX1, LUC7L3, ZFHX2, ATAT1, WDR27, SP1, DDX42, ATXN2, BCL9L, ZNRF3, CHERP, PPP1R10, DLG3, CMTM4, SRCIN1, NRP2,
RAPGEFL1, BMP2, TMBIM6, CLK2, KHDRBS1, GYG2, SYNGAP1, DCAKD, USP7, STAU1, PIP4K2B, ADCY8, GIPR, LGI2, ZDHHC23, HNRNPL, ALPK2, FIGN, FOXJ3, SRSF2, DUSP16, CGNL1, CTCF, DMKN, DNAH10OS,
GATAD2B, SCAF4, SUGP2, PAICS, SIMC1, UBE4B, ZNF664, CNNM1, LAS1L, MYOCD, GPATCH8, AUTS2, PTPRD, CPSF6, PRRT2, WDR86, SNX5, RALYL, USP22, CASP9, HK2, C1orf226, TAF4, KCTD15, ZCCHC14,
UBE2H, REM2, EIF4H, ACP6, SETDB1, NELFA, GTF2IRD1, PRRC2A, TGIF2, CCDC169-SOHLH2, TMEM120B, PI4KAP2, ARHGAP44, C16orf96, CREB3L2, BCAS3, TAFA4, GATA4, HIP1, OTOGL, SHD, CERS1, SHROOM2, ATXN7L2, FOXRED2,
TOMM20, EWSR1, SMC1A, DGKI, BCORL1, PIK3C2B, SMAD9, NUCLEOLINP1, DNAJC6, ADCY10, ZNF532, BTF3L4, RAD54L2, PHACTR4, HPSE2, ANP32A, PSTK, GTF2F1, SLC2A3, IST1, TTI1, TOMM34, RIMBP2, MNMIP1, CSRP2,
ZSCAN25, NOLC1, EMC10, C20orf96, SPSB4, ZBTB39, CCNJL, PRPF3, ABCD4, DNMT3A, DDX11, SMC3, MED1, SSBP3, PRPF38A, APEX1, SMARCD1, CCNJ, KIAA0319, CDH3, STOX1, NISCH, WASF3, ERC2, ZBED4,
HNRNPC, EPHB2, NUP210, LYPD6, FGD1, SUDS3, DLG5, MOV10, DROSHA, RIMS3, E2F3, SREBF2, BCL2L11, HNRNPH3, KCNIP4, NONO, AC024937.6, FBXL12, CSNK2A2, TBP, SIAH3, RNF38, COL22A1, ZNF746
